Organism: Homo sapiens
Source: Enrichr library PFOCR Pathways 2023
Set type: genes read from a pathway figure of a published paper
Resource: https://pfocr.wikipathways.org/

Genes (11):
CLDN1, DNMT1, EZH2, FOXO1, HIC1, HIF1A, KEAP1, NOX4, NQO1, SIRT1, TGFB1

Set: PMC7848207 F2
Study: PMC7848207
